# secondary piRNA processing

Organism: Canis lupus familiaris
Source: Gene Ontology annotations
Aspect: biological process
Evidence codes: IBA biological aspect of ancestor; IEA electronic annotation

A process leading to the generation of a functional secondary piRNA, involving a self-perpetuating piRNA loop, often called the ping-pong cycle, in which piRNAs are amplified by pairing with complementary transcripts (for example the transposable element mRNA target). In Drosophila, the processing involves the piwi proteins aubergine and Argonaute 3 and in mice, the piwi proteins Piwil2 and Piwil4.

Genes annotated directly (2):
- PIWIL2 (piwi like RNA-mediated gene silencing 2): involved in, IEA
- TDRD12 (tudor domain containing 12): involved in, IBA

Identifier: GO:0140965
Synonyms: ping-pong derived piRNA; secondary piRNA biogenesis; secondary PIWI-associated RNA processing
Parent terms: is a piRNA processing
